# Allograft rejection

Organism: Homo sapiens
Source: Harmonizome dataset WikiPathways Pathways 2024
Set type: pathway
Association: protein-pathway associations from curated pathways
Measurement: association by literature curation

Genes (90):
- PDGFRA (platelet derived growth factor receptor alpha)
- PRKCZ (protein kinase C zeta)
- HLA-B (major histocompatibility complex, class I, B)
- IL1A (interleukin 1 alpha)
- GZMB (granzyme B)
- CD40 (CD40 molecule)
- HLA-F (major histocompatibility complex, class I, F)
- PRF1 (perforin 1)
- C5 (complement C5)
- C7 (complement C7)
- C4B (complement C4B (Chido/Rodgers blood group))
- CTLA4 (cytotoxic T-lymphocyte associated protein 4)
- CXCR5 (C-X-C motif chemokine receptor 5)
- C1QB (complement C1q B chain)
- CD28 (CD28 molecule)
- IL13 (interleukin 13)
- C8B (complement C8 beta chain)
- STAT1 (signal transducer and activator of transcription 1)
- IL5 (interleukin 5)
- IL17A (interleukin 17A)
- AGTR1 (angiotensin II receptor type 1)
- CASP3 (caspase 3)
- PECR (peroxisomal trans-2-enoyl-CoA reductase)
- HLA-DQA1 (major histocompatibility complex, class II, DQ alpha 1)
- CD40LG (CD40 ligand)
- IL4 (interleukin 4)
- HLA-DPB1 (major histocompatibility complex, class II, DP beta 1)
- IL1B (interleukin 1 beta)
- GDNF (glial cell derived neurotrophic factor)
- CD86 (CD86 molecule)
- CXCL13 (C-X-C motif chemokine ligand 13)
- HLA-C (major histocompatibility complex, class I, C)
- FASLG (Fas ligand)
- HLA-E (major histocompatibility complex, class I, E)
- LRRK2 (leucine rich repeat kinase 2)
- HLA-A (major histocompatibility complex, class I, A)
- HLA-G (major histocompatibility complex, class I, G)
- CD80 (CD80 molecule)
- C1QC (complement C1q C chain)
- CCL19 (C-C motif chemokine ligand 19)
- IFNG (interferon gamma)
- C6 (complement C6)
- FOXP3 (forkhead box P3)
- IL2RA (interleukin 2 receptor subunit alpha)
- TNF (tumor necrosis factor)
- CXCL12 (C-X-C motif chemokine ligand 12)
- HLA-DMA (major histocompatibility complex, class II, DM alpha)
- IL12A (interleukin 12A)
- CSNK2A2 (casein kinase 2 alpha 2)
- C2 (complement C2)
- IL21 (interleukin 21)
- COL5A1 (collagen type V alpha 1 chain)
- HLA-DPA1 (major histocompatibility complex, class II, DP alpha 1)
- TUBA1B (tubulin alpha 1b)
- GNLY (granulysin)
- VIM (vimentin)
- C4A (complement C4A (Chido/Rodgers blood group))
- ABCB1 (ATP binding cassette subfamily B member 1)
- BHMT2 (betaine--homocysteine S-methyltransferase 2)
- CCL21 (C-C motif chemokine ligand 21)
- C1QA (complement C1q A chain)
- CXCL9 (C-X-C motif chemokine ligand 9)
- FAS (Fas cell surface death receptor)
- HLA-DQA2 (major histocompatibility complex, class II, DQ alpha 2)
- C9 (complement C9)
- HLA-DMB (major histocompatibility complex, class II, DM beta)
- CXCL11 (C-X-C motif chemokine ligand 11)
- IL22 (interleukin 22)
- CASP8 (caspase 8)
- HLA-DQB1 (major histocompatibility complex, class II, DQ beta 1)
- CASP7 (caspase 7)
- GABPA (GA binding protein transcription factor subunit alpha)
- C8A (complement C8 alpha chain)
- VEGFA (vascular endothelial growth factor A)
- TGFB1 (transforming growth factor beta 1)
- C3 (complement C3)
- HLA-DRB5 (major histocompatibility complex, class II, DR beta 5)
- IL2 (interleukin 2)
- IL10 (interleukin 10)
- CD55 (CD55 molecule (Cromer blood group))
- HARS1 (histidyl-tRNA synthetase 1)
- CASP9 (caspase 9)
- HLA-DRB1 (major histocompatibility complex, class II, DR beta 1)
- HLA-DOA (major histocompatibility complex, class II, DO alpha)
- CXCL8 (C-X-C motif chemokine ligand 8)
- HLA-DRA (major histocompatibility complex, class II, DR alpha)
- LOC107987478 (cytochrome P450 2D6-like)
- HLA-DOB (major histocompatibility complex, class II, DO beta)
- IL12B (interleukin 12B)
- MICA (MHC class I polypeptide-related sequence A)

Link: https://www.wikipathways.org/pathways/WP2328.html
